Organism: Homo sapiens
Source: miEAA, NPInter mature

microRNAs (59):
hsa-miR-1179, hsa-miR-519e-3p, hsa-miR-4264, hsa-miR-513a-3p, hsa-miR-18a-3p, hsa-miR-145-3p, hsa-miR-126-3p, hsa-miR-29a-3p, hsa-miR-6835-3p, hsa-miR-641, hsa-miR-3074-3p, hsa-miR-487a-3p, hsa-miR-144-3p, hsa-miR-34c-3p, hsa-miR-101-3p, hsa-miR-374b-3p, hsa-miR-550a-3p, hsa-miR-181a-2-3p, hsa-miR-630, hsa-miR-589-3p, hsa-miR-24-2-5p, hsa-miR-3143, hsa-miR-548c-3p, hsa-miR-3065-3p, hsa-miR-1279,
hsa-miR-26a-2-3p, hsa-miR-9-3p, hsa-miR-302c-3p, hsa-miR-433-3p, hsa-miR-26a-1-3p, hsa-miR-4326, hsa-miR-200a-3p, hsa-miR-515-3p, hsa-miR-548m, hsa-miR-4256, hsa-miR-330-3p, hsa-miR-590-3p, hsa-miR-1178-3p, hsa-miR-18b-3p, hsa-miR-7-1-3p, hsa-miR-186-3p, hsa-miR-4255, hsa-miR-141-3p, hsa-miR-605-5p, hsa-miR-562, hsa-miR-200c-3p, hsa-miR-511-5p, hsa-miR-137-3p, hsa-miR-4282, hsa-miR-7-2-3p,
hsa-miR-15b-3p, hsa-miR-885-3p, hsa-miR-656-3p, hsa-miR-655-3p, hsa-miR-374a-3p, hsa-miR-369-3p, hsa-miR-493-3p, hsa-miR-154-3p, hsa-miR-587

microRNA set: FBXL4
